Disease: Mungan Syndrome
Species: Homo sapiens
Database: Rat Genome Database disease ontology annotations
Identifier: DOID:9003170
Synonyms: chronic idiopathic intestinal pseudoobstruction, with Barrett esophagus and cardiac abnormalities; familial visceral neuromyopathy, with pseudoobstruction, megaduodenum, Barrett esophagus, and cardiac abnormalities; MGS
Parent terms: is a intestinal pseudo-obstruction; is a syndrome; is a Barrett's esophagus
Evidence codes: EXP inferred from experiment; IAGP association of genotype and phenotype

Genes annotated directly (1):
- RAD21 (RAD21 cohesin complex component): EXP from CTD; IAGP from OMIM; IAGP from ClinVar PMID:25575569; 1 more
